Juvenile myelomonocytic leukemia
Homo sapiens, Enrichr library Rare Diseases AutoRIF Gene Lists

Set type: genes associated with a disease
Resource: https://amp.pharm.mssm.edu/geneshot/

Genes (231):
ABL1, ABO, ADA, ADM, AKAP12, AKT1, ALK, ANGPTL1, ANXA2, APC, ARHGAP26, ARHGEF1, ASL, ASXL1, AURKA, BAD, BCL11A, BCL2, BCR, BLK, BMP4, BRAF, C3, C7, CA2,
CALCA, CALR, CAND1, CBL, CBLB, CBLC, CCL3, CD14, CD19, CD1A, CD1C, CD1D, CD2, CD207, CD33, CD34, CD36, CD38, CD4, CD68, CD7, CD80, CD83, CD86, CDKN1A,
CDKN2A, CDKN2B, CEBPA, CEL, CIC, CLTA, COIL, COL18A1, CR1, CREB1, CREBBP, CSF1R, CSF3R, CTLA4, CXCL12, CXCR4, DCT, DCTN1, DDX41, DICER1, DNMT1, DNMT3A, DNMT3B, DOCK6, ECD,
EDA, EFS, EMD, EPCAM, EPO, ETS2, ETV6, EZH2, F3, FAP, FAS, FGFR1, FIP1L1, FLT3, FNTA, GAB2, GATA1, GATA2, GMPS, GOLGA7, GRB2, GZMB, HBA2, HBD, HDC,
HLA-A, HLA-B, HLA-C, HLA-DRB1, HOXA11, HOXA9, HP, HRAS, HTT, IDH1, IGF1R, IGFBP3, IKBKB, IKZF1, IL10, IL10RA, IL13, IL13RA1, IL15, IL2, IL21R, IL2RG, IL3, INPP5D, INS,
IRF1, IRF2, JAK2, JAK3, KDM1A, KIT, KLF1, KMT2A, KRAS, LIN28B, LMO2, LYN, MAL, MAP2K1, MAP2K2, MARCO, MCL1, MECOM, MIP, MLLT3, MMUT, MPL, MTOR, MX1, MYB,
NACA, NF1, NF2, NID2, NRAS, NRM, NUP98, PAM, PDGFRA, PDGFRB, PI3, PIK3CA, PIK3CB, PIK3R1, PML, PRL, PTEN, PTPN1, PTPN11, PTPN6, PTPRT, PTS, RAC2, RAF1, RAG2,
RANBP2, RARA, RARB, RARS1, RASA4, RASSF1, REL, RHO, RHOA, RIT1, ROS1, RRAS, RUNX1, RUNX1T1, SAMD9, SAMD9L, SAMTOR, SCT, SETBP1, SF3B1, SH2B3, SHOC2, SIPA1, SKI, SNCA,
SOCS1, SOS1, SP1, SPECC1, SPRED1, SRC, SRP72, SRSF2, STAM, STAT3, STAT5B, SUMO1, TBL1XR1, TCIRG1, TET2, TF, THPO, TNC, TNF, TNK2, TP53, TPO, TRH, TRIO, TYR,
U2AF1, UBE2V2, USP22, VAV1, WT1, ZBTB46
